GO term: granulocyte-macrophage colony-stimulating factor signaling pathway
Species: Macaca mulatta
Database: Gene Ontology annotations
Description: The series of molecular signals initiated by the binding of the cytokine granulocyte macrophage colony-stimulating factor (GM-CSF) to its receptor on the surface of a target cell, and ending with the regulation of a downstream cellular process, e.g. transcription. GM-CSF binds to a heterodimer receptor (CSF2R) consisting of an alpha ligand-binding subunit, and a common beta subunit that is shared with other cytokine receptors.
Identifier: GO:0038157
Synonyms: CSF2 signaling pathway; GM-CSF receptor signaling pathway; GM-CSF signaling pathway; granulocyte-macrophage colony-stimulating factor receptor signaling pathway
Parent terms: is a cytokine-mediated signaling pathway
Aspect: biological process
Evidence codes: IBA biological aspect of ancestor; IEA electronic annotation

Genes annotated directly (3):
- JAK2 (Janus kinase 2): involved in, IEA
- CSF2RB (colony stimulating factor 2 receptor subunit beta): involved in, IBA; IEA
- CSF2 (colony stimulating factor 2): involved in, IEA
